# synaptic transmission, GABAergic (GO:0051932)

Organism: Caenorhabditis elegans
Source: WormEnrichr library GO Biological Process AutoRIF Predicted zscore
Set type: genes predicted for the term from their co-expression with genes already linked to it

Genes (200):
abts-3, acy-2, aex-3, amt-3, apt-9, arcp-1, bug-1, C03H5.6, C26D10.6, C29H12.6, cab-1, cah-2, cah-6, cal-4, camt-1, ccb-1, cdka-1, cest-19, cha-1, cho-1, ckr-2, cla-1, clh-2, clip-1, cmk-1,
cpna-5, daf-37, daf-5, dgk-1, dgk-3, dgk-5, DH11.5, dmsr-1, dmsr-8, dop-1, dop-2, dop-3, dop-5, drn-1, dyn-1, eat-4, egl-2, egl-21, egl-8, exp-2, F10E7.9, F19C6.3, F20D6.8, F21D12.3, F28E10.1,
F32B5.7, F54C9.7, F54G2.1, flp-1, flp-9, fmil-1, frm-3, frm-8, frpr-9, gar-1, gar-2, gbb-1, gbb-2, glb-24, glb-25, glc-3, glr-1, glr-5, gpa-7, gpcp-1, gpr-158, H01G02.3, H10E21.5, H11E01.3, hif-1,
ida-1, ilcr-1, inx-1, jip-1, jnk-1, K02F2.5, K05F1.6, K09E4.4, kcc-2, kcnl-1, kcnl-3, kin-1, klp-4, kvs-3, lec-3, lev-10, lgc-39, lgc-46, lgc-56, lgc-58, lge-1, lim-9, lron-5, madd-4, marc-5,
mec-1, mfsd-6, mgl-3, mpz-1, nca-2, ncx-4, nep-11, nep-21, nep-26, nhr-1, nlp-14, nlp-8, npr-16, npr-18, npr-2, npr-3, npr-7, nrsn-1, nrx-1, nssp-70, olrn-1, pde-1, pde-4, pdf-1, pdfr-1,
pghm-1, pitp-1, plc-1, pll-1, prhg-1, ptl-1, ptp-3, qui-1, rab-3, rbf-1, rga-6, rgs-6, rhgf-1, rimb-1, rpy-1, sad-1, sbt-1, scd-2, seb-3, shk-1, shl-1, shw-1, sipa-1, slo-1, slo-2,
snt-4, sol-1, srsy-2, ssr-2, sto-2, sue-1, sul-2, syd-1, T12A7.2, T28D6.4, T28D6.5, tag-180, tax-6, tbc-16, tbc-8, tmc-1, tom-1, tpa-1, trk-1, trp-2, twk-17, twk-2, twk-43, tyra-3, ubc-17,
unc-1, unc-10, unc-103, unc-104, unc-13, unc-14, unc-18, unc-2, unc-25, unc-36, unc-41, unc-43, unc-58, unc-7, unc-73, unc-77, unc-79, unc-80, unc-9, VM106R.1, W05H12.1, Y54G2A.26, Y73F8A.5, ZC581.9, ZK265.7
